glucosylceramide biosynthetic process
Drosophila melanogaster, Gene Ontology annotations

The chemical reactions and pathways resulting in the formation of glucosylceramides, any compound composed of a ceramide backbone covalently linked to a glucose. The glucose can be further elongated with the sequential addition of various carbohydrate units.

Identifier: GO:0006679
Synonyms: glucosylceramide anabolism; glucosylceramide biosynthesis; glucosylceramide formation; glucosylceramide synthesis
Parent terms: is a glucosylceramide metabolic process; is a glycosphingolipid biosynthetic process; is a ceramide biosynthetic process
Aspect: biological process
Evidence codes: IBA biological aspect of ancestor; IDA direct assay

Genes annotated directly (2):
- alpha4GT2 (alpha1,4-galactosyltransferase 2): involved in, IDA PMID:17498683
- GlcT (Glucosylceramide synthase): involved in, IBA
